Gene list: MP_ABNORMAL_CIRCULATING_GHRELIN_LEVEL
Species: Mus musculus
Database: MSigDB 2026.2.Mm, Mammalian Phenotype Ontology
Description: any anomaly in the blood concentration of the peptide hormone produced mainly by P/D1 cells lining the fundus of the stomach and epsilon cells of the pancreas that stimulates hunger and serves as a potent stimulator of growth hormone from the anterior pituitary gland; in addition to stimulating appetite and growth, ghrelin also plays various roles in energy homeostasis, neuropathy, and in the cardiovascular and immune systems
Exact source: MP:0011611

Members (11):
Arv1, Htr2c, Snap25, Sst, Gnas, Trhr, Cort, Gh, Gpr26, Grn, Mboat4
